Sass6
Mus musculus, miEAA, miRTarBase mature

microRNAs (20):
mmu-miR-5135, mmu-miR-466c-3p, mmu-miR-3470b, mmu-miR-3087-3p, mmu-miR-376c-3p, mmu-miR-3064-5p, mmu-miR-466m-3p, mmu-miR-5125, mmu-miR-466d-3p, mmu-miR-467g, mmu-miR-466p-3p, mmu-miR-466a-3p, mmu-miR-34b-3p, mmu-miR-3110-5p, mmu-miR-466b-3p, mmu-miR-466e-3p, mmu-miR-3085-3p, mmu-miR-466o-3p, mmu-miR-297b-3p, mmu-miR-1b-5p
